tRNA (cytidine-N5)-methyltransferase activity
Xenopus laevis, Gene Ontology annotations

Catalysis of the reaction: a cytidine in tRNA + S-adenosyl-L-methionine = a 5-methylcytidine in tRNA + S-adenosyl-L-homocysteine + H+. This modification can occur on several residues, including cytidine(34), cytidine(40), cytidine(48), and cytidine(49).

Identifier: GO:0016428
Synonyms: tRNA (cytidine-5-)-methyltransferase activity; tRNA (cytosine-5-)-methyltransferase activity
Parent terms: is a tRNA (cytidine) methyltransferase activity
Aspect: molecular function
Evidence codes: IEA electronic annotation; ISS sequence or structural similarity

Genes annotated directly (1):
- nsun2.S (NOP2/Sun RNA methyltransferase 2 S homeolog): enables, IEA; ISS
